Relations of Homo sapiens TRIAP1 in curated interaction databases, through Pathway Commons

TRIAP1 interacts with ABHD11 (BioGRID) [PMID 31536960]; AIFM1 (IntAct/BioGRID) [PMID 29568061, 34079125]; AK3 (BioGRID) [PMID 31536960]; ALDH16A1 (BioGRID) [PMID 35271311]; AMY2A (IntAct/BioGRID) [PMID 21988832]; APAF1 (BioGRID/HPRD) [PMID 15735003]; BAG3 (BioGRID) [PMID 23824909]; CDC42 (BioGRID) [PMID 31536960]; COA4 (BioGRID) [PMID 31536960]; COMT (BioGRID) [PMID 31536960]; COQ9 (BioGRID) [PMID 27499296]; COX14 (IntAct/BioGRID) [PMID 29568061]; COX4I1 (IntAct/BioGRID) [PMID 29568061]; CYB5R3 (BioGRID) [PMID 31536960]; CYP51A1 (BioGRID) [PMID 31536960]; DAZAP1 (BioGRID) [PMID 26344197]; DGUOK (BioGRID) [PMID 31536960]; ELMOD2 (BioGRID) [PMID 31536960]; FABP3 (BioGRID) [PMID 31536960]; HSPA1A (HPRD) [PMID 15735003]; HSPA1B (HPRD) [PMID 15735003]; HSPA4 (BioGRID) [PMID 15735003]; IMMP1L (IntAct/BioGRID) [PMID 31617661]; JCHAIN (IntAct/BioGRID) [PMID 28514442, 33961781]; LAMTOR2 (BioGRID) [PMID 31536960].
TRIAP1 interacts with LCN2 (IntAct/BioGRID) [PMID 32296183]; LYPLA1 (BioGRID) [PMID 31536960]; MED29 (BioGRID) [PMID 33961781]; MSRB2 (BioGRID) [PMID 31536960]; NDUFAF3 (BioGRID) [PMID 31536960]; PARL (IntAct/BioGRID) [PMID 31617661]; PCBP1 (BioGRID) [PMID 26344197]; PEBP1 (BioGRID) [PMID 31536960]; PLEKHF2 (IntAct/BioGRID) [PMID 32296183]; PLGRKT (IntAct/BioGRID) [PMID 29568061]; PRELID1 (IntAct/BioGRID) [PMID 26186194, 27499296, 28514442, 30850607, 33961781]; PRELID3A (IntAct/BioGRID) [PMID 28514442, 33961781]; PRELID3B (IntAct/BioGRID) [PMID 27499296, 28514442, 30850607, 33961781]; PTRHD1 (BioGRID) [PMID 31536960]; SCO1 (IntAct/BioGRID) [PMID 29568061]; SFXN1 (IntAct/BioGRID) [PMID 29568061, 34079125]; SH3BGRL (BioGRID) [PMID 31536960]; SH3BGRL3 (BioGRID) [PMID 31536960]; SLC25A12 (BioGRID) [PMID 32877691]; SLC25A51 (BioGRID) [PMID 32877691]; SUMF2 (BioGRID) [PMID 31536960]; TP53 (BioGRID/HPRD) [PMID 15735003]; TXN2 (BioGRID) [PMID 31536960]; TXNDC12 (BioGRID) [PMID 31536960]; UBQLN1 (BioGRID) [PMID 26344197].
TRIAP1 interacts with ZRANB1 (BioGRID) [PMID 35944360].